GTF2IRD2B (Homo sapiens): relations recorded in curated interaction databases

GTF2IRD2B interacts with ACVR1C (BioGRID) [PMID 33961781]; APEX1 (BioGRID) [PMID 28986522]; GTF2I (IntAct/BioGRID) [PMID 26186194, 28514442, 33961781]; GTF2IRD1 (IntAct/BioGRID) [PMID 26186194, 28514442]; GTF2IRD2 (IntAct/BioGRID) [PMID 26186194, 28514442, 33961781]; HEXIM1 (BioGRID) [PMID 29845934]; MEPCE (BioGRID) [PMID 29845934]; POLR2B (BioGRID) [PMID 33961781]; POLR2J (BioGRID) [PMID 33961781]; PRMT3 (BioGRID) [PMID 33961781]; TRIM54 (IntAct/BioGRID) [PMID 32296183]; ZMYM1 (BioGRID) [PMID 33961781]; ZMYM2 (BioGRID) [PMID 33961781].